# B cell, Undefined, Lymphoma

Organism: Homo sapiens
Source: CellMarker 2.0
Tissue: Undefined
Condition: Lymphoma

Marker genes (2):
- CD79A (CD79a molecule): experiment (PMID 34376672)
- CD19 (CD19 molecule): experiment (PMID 34376672)

Cell Ontology: CL:0000236
Papers: Chronological genome and single-cell transcriptome integration characterizes the evolutionary process of adult T cell leukemia-lymphoma. Nature communications 2021 (PMID 34376672)
